GO term: protein localization to chromosome, telomeric region
Species: Candida albicans SC5314
Database: Gene Ontology annotations
Description: Any process in which a protein is transported to, or maintained at, the telomeric region of a chromosome.
Identifier: GO:0070198
Synonyms: protein localisation to chromosome, telomeric region; protein localization to telomere
Parent terms: is a protein localization to chromosome
Aspect: biological process
Evidence codes: IEA electronic annotation

Genes annotated directly (1):
- MEC1 (protein kinase): acts upstream of or within, IEA
